Organism: Xenopus laevis
Source: Alliance of Genome Resources disease annotations
Evidence codes: IEA electronic annotation

Associated genes (3):
- nbas.L (NBAS subunit of NRZ tethering complex L homeolog): implicated via orthology, IEA based on NBAS (Hsa)
- trmu.L (tRNA mitochondrial 2-thiouridylase L homeolog): implicated via orthology, IEA based on TRMU (Hsa)
- rint1.L (RAD50 interactor 1 L homeolog): implicated via orthology, IEA based on RINT1 (Hsa)

Further genes annotated to more specific terms (1):
lars1.L

Disease: infantile liver failure syndrome
A syndrome that is characterized by acute liver failure, that occurs in the first year of life, which manifests with failure to thrive, hypotonia, moderate global developmental delay, seizures, abnormal liver function tests, microcytic anemia and elevated serum lactate.
Identifier: DOID:0080716
Parent terms: is a syndrome; is a Acute Liver Failure
Child terms with annotated genes: infantile liver failure syndrome 1 (1)
